Gene set: ZNF512
Species: Homo sapiens
Database: Enrichr library huMAP
Set type: proteins that physically interact with the named protein or belong to its complex
Resource: http://proteincomplexes.org/

Genes (68):
BOP1, BRIX1, CCDC137, DDX21, DDX24, DDX27, DDX31, DDX56, DHX30, DHX57, DKC1, EBNA1BP2, FTSJ3, FYTTD1, GAR1, GLYR1, GNL3, GTPBP4, GZF1, HERC5, IGF2BP3, IMP3, LARP1, LIN28B, LLPH,
LYAR, MOV10, MPHOSPH10, MRPS22, MRPS26, MRTO4, MYBBP1A, MYEF2, NIP7, NOC3L, NOL12, NOP16, NOP53, NSA2, NSD2, PES1, PURA, RBM28, REXO4, RPF2, RPL15, RPL17, RPL26, RPL26L1, RPL36A,
RPL7L1, RPS13, RPS24, RPS5, RRP1B, RRP8, RRP9, RRS1, STAU2, SURF6, TENT4B, TTF1, UPF1, XRN2, YTHDC2, ZC3HAV1, ZNF770, ZNF771
